Gene set: MP:0002962 increased urine protein level
Species: Mus musculus
Database: Enrichr library MGI Mammalian Phenotype 2017
Set type: genes associated with a phenotype

Genes (74):
- Actn4 (actinin alpha 4)
- Alms1 (ALMS1, centrosome and basal body associated)
- Ampd2 (adenosine monophosphate deaminase 2)
- Ano1 (anoctamin 1, calcium activated chloride channel)
- Arhgdia (Rho GDP dissociation inhibitor alpha)
- C1galt1 (core 1 synthase, glycoprotein-N-acetylgalactosamine 3-beta-galactosyltransferase, 1)
- Ccni (cyclin I)
- Ccr1 (C-C motif chemokine receptor 1)
- Cd1d1 (CD1d1 antigen)
- Cd2ap (CD2-associated protein)
- Cdkn1a (cyclin dependent kinase inhibitor 1A)
- Cdkn1c (cyclin dependent kinase inhibitor 1C)
- Cfh (complement component factor h)
- Clcn5 (chloride channel, voltage-sensitive 5)
- Col4a3 (collagen, type IV, alpha 3)
- Col4a4 (collagen, type IV, alpha 4)
- Col4a5 (collagen, type IV, alpha 5)
- Corin (corin, serine peptidase)
- Crh (corticotropin releasing hormone)
- Cyp19a1 (cytochrome P450, family 19, subfamily a, polypeptide 1)
- Ddr1 (discoidin domain receptor family, member 1)
- Ercc1 (excision repair cross-complementing rodent repair deficiency, complementation group 1)
- Esr1 (estrogen receptor 1 (alpha))
- Fasl (Fas ligand)
- Fas (Fas cell surface death receptor)
- Fcgr2b (Fc receptor, IgG, low affinity IIb)
- Fermt1 (fermitin family member 1)
- Gadd45a (growth arrest and DNA-damage-inducible 45 alpha)
- Gata5 (GATA binding protein 5)
- Gipc1 (GIPC PDZ domain containing family, member 1)
- Glis2 (GLIS family zinc finger 2)
- Gne (glucosamine (UDP-N-acetyl)-2-epimerase/N-acetylmannosamine kinase)
- HLA-DQB1
- Hprt1 (hypoxanthine phosphoribosyltransferase 1)
- Hpse2 (heparanase 2)
- Htr3a (5-hydroxytryptamine (serotonin) receptor 3A)
- Ido1 (indoleamine 2,3-dioxygenase 1)
- Ikzf3 (IKAROS family zinc finger 3)
- Kirrel1 (kirre like nephrin family adhesion molecule 1)
- Kit (Kit proto-oncogene receptor tyrosine kinase)
- Lama5 (laminin, alpha 5)
- Lcat (lecithin cholesterol acyltransferase)
- Lepr (leptin receptor)
- Lgmn (legumain)
- Lrp2 (low density lipoprotein receptor-related protein 2)
- Lrrk2 (leucine-rich repeat kinase 2)
- Magi2 (membrane associated guanylate kinase, WW and PDZ domain containing 2)
- Man2a1 (mannosidase 2, alpha 1)
- Mark2 (MAP/microtubule affinity regulating kinase 2)
- Mgat2 (mannoside acetylglucosaminyltransferase 2)
- Mta2 (metastasis-associated gene family, member 2)
- Nfe2l2 (nuclear factor, erythroid derived 2, like 2)
- Nphs1 (nephrosis 1, nephrin)
- Nphs2 (nephrosis 2, podocin)
- Pdgfb (platelet derived growth factor subunit B)
- Pik3c2a (phosphatidylinositol-4-phosphate 3-kinase catalytic subunit type 2 alpha)
- Prkdc (protein kinase, DNA activated, catalytic polypeptide)
- Ptprc (protein tyrosine phosphatase receptor type C)
- Rassf5 (Ras association (RalGDS/AF-6) domain family member 5)
- Rrm2b (ribonucleotide reductase M2 B (TP53 inducible))
- Scarf1 (scavenger receptor class F, member 1)
- Scgb1a1 (secretoglobin, family 1A, member 1)
- Serpine1 (serine (or cysteine) peptidase inhibitor, clade E, member 1)
- Slc4a5 (solute carrier family 4, sodium bicarbonate cotransporter, member 5)
- Syk (spleen tyrosine kinase)
- Tcra (T cell receptor alpha chain)
- Tgfb2 (transforming growth factor, beta 2)
- Tnfrsf13b (tumor necrosis factor receptor superfamily, member 13b)
- Tnip1 (TNFAIP3 interacting protein 1)
- Tns2 (tensin 2)
- Trim21 (tripartite motif-containing 21)
- Trpv1 (transient receptor potential cation channel, subfamily V, member 1)
- Was (Wiskott-Aldrich syndrome)
- Wt1 (WT1 transcription factor)
